# PMC9528698-NIHMS1835045-supplement-Supp Table 34 3.xlsx-TTN control-Gene TTN

Organism: Homo sapiens
Source: Enrichr library Rummagene kinases
Set type: gene sets mined from supplementary tables of open-access papers
Resource: https://rummagene.com/

Genes (137):
SLC7A2 UNC13B LIFR DOCK5 PTPRM HIP1 MEF2D ITGA9 STARD3 RAB20 FGD4 ERN1 ARMH4 SNED1 TPO INSR PRKY NOS1AP SLCO3A1 PRELID2 PDZD2 HMCES XAF1 MB AKT3
FKBP5 CRACDL EEPD1 ZNF251 AKAP13 TPM1 ESYT2 PELI2 CCND3 PLVAP SMARCA2 MAP4 FKTN KLF12 TMEM233 ITGAV ACTC1 HBA2 DENND3 FAM20A SH3BGRL2 GRB10 OTUD7A APOLD1 ZNF516
SPRED2 EPB41L5 MT2A TTC7A CTSH MYO5C ARHGAP26 INPP5K SH3RF3 ICAM2 DND1 COL25A1 MAN2A1 PACSIN2 C2CD2 NPTN HERPUD1 TNFAIP8 GABARAPL1 MMP28 SH2D3C GMNN CSRNP1 CDK14 CCDC7
SNTG2 IFNGR1 ELN TMEM131 CLMN MYL2 DHRSX ATOH8 IRAK3 PRDM11 TBC1D19 MT1X LSS B4GALT1 CA8 ITGA5 KCNN3 CNTRL RADIL PRKX EPAS1 MTSS1 PRSS23 NPPA SREBF2
RNF115 DUSP2 SEPTIN9 TAMALIN TSC22D3 TFDP2 NPPB EGFR LDLR CTDSPL GABARAPL3 DLGAP1 ATP7B RASIP1 DOCK9 HBB NINJ2 HBD HBA1 RASSF1 ZFYVE28 MKNK2 KLF9 TLN2 MAP2
LDLRAD4 TMEM63A KIAA1549 STK24 BAIAP2 WDFY2 KLF7 DENND2A TLE1 SH3RF1 MOB3B KCNB1

Study: PMC9528698
